# negative regulation of ubiquitin-dependent protein catabolic process

Organism: Macaca mulatta
Source: Gene Ontology annotations
Aspect: biological process
Evidence codes: IBA biological aspect of ancestor; IEA electronic annotation

Any process that stops, prevents, or reduces the frequency, rate or extent of ubiquitin-dependent protein catabolic process.

Genes annotated directly (2):
- WDR20 (WD repeat domain 20): involved in, IBA
- DMPK (DM1 protein kinase): involved in, IBA

Genes annotated directly: involved in, IEA (13):
- HFE (homeostatic iron regulator)
- HIPK2 (homeodomain interacting protein kinase 2)
- KAT2A (lysine acetyltransferase 2A)
- KAT2B (lysine acetyltransferase 2B)
- PML (PML nuclear body scaffold)
- PRMT6 (protein arginine methyltransferase 6)
- PSEN1 (presenilin 1)
- RPL5 (ribosomal protein L5)
- RPP21 (ribonuclease P subunit p21)
- SGTA (small glutamine rich tetratricopeptide repeat co-chaperone alpha)
- TAF1 (TATA-box binding protein associated factor 1)
- USP14 (ubiquitin specific peptidase 14)
- USP5 (ubiquitin specific peptidase 5)

Further genes annotated to more specific terms (30):
- KLHL40 (kelch like family member 40)
- HSP90AB1 (heat shock protein 90 alpha family class B member 1)
- EIF3H (eukaryotic translation initiation factor 3 subunit H)
- CAMLG (calcium modulating ligand)
- WAC (WW domain containing adaptor with coiled-coil)
- FHIT (fragile histidine triad diadenosine triphosphatase)
- TRIM39 (tripartite motif containing 39)
- UBXN1 (UBX domain protein 1)
- USP9X (ubiquitin specific peptidase 9 X-linked)
- BAG5 (BAG cochaperone 5)
- CSNK2A2 (casein kinase 2 alpha 2)
- OGT (O-linked N-acetylglucosamine (GlcNAc) transferase)
- DDRGK1 (DDRGK domain containing 1)
- USP26 (ubiquitin specific peptidase 26)
- TTC36 (tetratricopeptide repeat domain 36)
- STYX (serine/threonine/tyrosine interacting protein)
- USP38 (ubiquitin specific peptidase 38)
- FBXO32 (F-box protein 32)
- NOP53 (NOP53 ribosome biogenesis factor)
- MAP1A (microtubule associated protein 1A)
- STK33 (serine/threonine kinase 33)
- USP7 (ubiquitin specific peptidase 7)
- CCAR2 (cell cycle and apoptosis regulator 2)
- PHF20L1 (PHD finger protein 20 like 1)
- UCHL5 (ubiquitin C-terminal hydrolase L5)
- TLK2 (tousled like kinase 2)
- GIPC1 (GIPC PDZ domain containing family member 1)
- BAG6 (BAG cochaperone 6)
- CBX4 (chromobox 4)
- N4BP1 (NEDD4 binding protein 1)

Identifier: GO:2000059
Parent terms: is a negative regulation of protein catabolic process; is a regulation of ubiquitin-dependent protein catabolic process
Regulates: negatively regulates ubiquitin-dependent protein catabolic process
Child terms with annotated genes: negative regulation of proteasomal ubiquitin-dependent protein catabolic process (34)
